# irregular coat pigmentation

Organism: Mus musculus
Source: Mouse Genome Informatics, Mammalian Phenotype annotations of single-gene genotypes

uneven coloration of the hair

Genes whose perturbation gives this phenotype (34):
- 4930453N24Rik (RIKEN cDNA 4930453N24 gene): 4930453N24Rik<din>/4930453N24Rik<din> PMID:8830097
- a (nonagouti): A<hvy>/A PMID:7751596; a<m>/a PMID:640377; A<iapy>/? PMID:7926745; 1 more
- Atp7a (ATPase, copper transporting, alpha polypeptide): Atp7a<Mo-pew>/Atp7a<+>; Atp7a<Mo-pew2J>/Atp7a<+>; Atp7a<Mo-8J>/Atp7a<+>
- baw: baw/baw
- Bcl2 (B cell leukemia/lymphoma 2): Bcl2<drn>/Bcl2<drn>
- Blite: Blite/Blite<+>
- da (dark): da/da
- Dwh: Dwh/Dwh<+>
- Eda (ectodysplasin-A): Eda<Ta>/Eda<+> PMID:13103353; Eda<Ta-9J>/Eda<+>; Eda<Ta-10J>/Eda<+>; 1 more
- Edar (ectodysplasin-A receptor): Edar<dl-2Btlr>/Edar<dl-2Btlr>
- Elovl3 (ELOVL fatty acid elongase 3): Elovl3<burf>/Elovl3<burf>
- exma (exencephaly and severe microphthalmia/anophthalmia): exma/exma<+> PMID:11956759
- Frem2 (Fras1 related extracellular matrix protein 2): Frem2<ne>/Frem2<ne>
- ge (greige): ge/ge
- Gsfwnw: Gsfwnw/Gsfwnw<+>
- Kit (Kit proto-oncogene receptor tyrosine kinase): Kit<W-42J>/Kit<+> PMID:7274658; Kit<W>/Kit<+> PMID:17246829; Kit<W-ei>/Kit<+>; 5 more
- Kitl (kit ligand): Kitl<Sl-pan>/Kitl<Sl-pan> PMID:7683280; Kitl<Sl-17H>/Kitl<+>; Kitl<m1Btlr>/Kitl<m1Btlr>
- lgr (London grey): lgr/lgr
- Mbtps1 (membrane-bound transcription factor peptidase, site 1): Mbtps1<m2Btlr>/Mbtps1<m2Btlr>
- Mitf (melanogenesis associated transcription factor): Mitf<Mi-H>/Mitf<+> PMID:11929848; Mitf<mi-enu122>/Mitf<mi-enu122> PMID:9501313; Mitf<tm1Arnh>/Mitf<tm1Arnh> PMID:18202372; 3 more
- Nsdhl (NAD(P) dependent steroid dehydrogenase-like): Nsdhl<Bpa-1H>/Nsdhl<+> PMID:4588955; Nsdhl<Bpa-8H>/Nsdhl<+>; Nsdhl<Str-1H>/Nsdhl<+> PMID:10369263; 5 more
- Pepd (peptidase D): Pepd<dal>/Pepd<dal>
- Pmel (premelanosome protein): Pmel<si>/Pmel<si>
- pwk (patchwork): pwk/pwk PMID:9659932
- Rgsc58: Rgsc58/Rgsc58<+>
- Rn (roan): Rn/Rn<+>; Rn/Rn; Rn<fkl>/Rn<+>; 1 more
- Rpl38 (ribosomal protein L38): Rpl38<Ts>/Rpl38<+> PMID:14779008
- Slc45a2 (solute carrier family 45, member 2): Slc45a2<uw-bls>/Slc45a2<uw-bls>; Slc45a2<uw-d>/Slc45a2<uw-d> PMID:9864865; Slc45a2<Uw-dbr>/Slc45a2<Uw-dbr> PMID:9864865; 2 more
- Tbx15 (T-box 15): Tbx15<de>/Tbx15<de> PMID:13654621
- Tet1 (tet methylcytosine dioxygenase 1): Tet1<tuft>/Tet1<tuft> PMID:22246904
- Trappc6a (trafficking protein particle complex 6A): Trappc6a<mhyp>/Trappc6a<mhyp> PMID:16697553
- Tyr (tyrosinase): Tyr<c-m>/Tyr<c-m> PMID:1822431
- wn (white nose): wn/wn PMID:10384053; wn<J>/wn<J>
- wuf: wuf/wuf

Further genes annotated to more specific terms (18):
- Crm (cream)
- Htr2c (5-hydroxytryptamine (serotonin) receptor 2C)
- Mcoln3 (mucolipin 3)
- Mfs
- Ntrk1 (neurotrophic tyrosine kinase, receptor, type 1)
- Oca2 (oculocutaneous albinism II)
- Ophn1 (oligophrenin 1)
- Pax3 (paired box 3)
- Rgsc288
- Skc36
- Tabl
- Xls
- Xmo2
- Xmo3
- Xmo4
- Xmo5
- Xmo6
- Ym (yellow mottled)

Identifier: MP:0000372
Parent terms: is a abnormal coat/hair pigmentation
Child terms with annotated genes: variegated coat color (19); transverse fur striping (6)
